Organism: Drosophila melanogaster
Source: Alliance of Genome Resources disease annotations
Evidence codes: IEA electronic annotation

Associated genes (88):
- Acer (Angiotensin-converting enzyme-related): marker via orthology, IEA based on Ace (Rno)
- Adk1 (Adenosine kinase 1): implicated via orthology, IEA based on Adk (Rno)
- Adk2 (Adenosine kinase 2): implicated via orthology, IEA based on Adk (Rno)
- Ahcy (Adenosylhomocysteinase): implicated via orthology, IEA based on Ahcy (Rno)
- Akt (Akt kinase): implicated via orthology, IEA based on Akt1 (Rno)
- Ance (Angiotensin converting enzyme): marker via orthology, IEA based on Ace (Rno)
- Arr1 (Arrestin 1): marker via orthology, IEA based on Arrb2 (Rno)
- Arr2 (Arrestin 2): marker via orthology, IEA based on Arrb2 (Rno)
- Ask1 (Apoptotic signal-regulating kinase 1): implicated via orthology, IEA based on MAP3K5 (Hsa)
- betaGlu (beta glucuronidase): marker via orthology, IEA based on Gusb (Rno)
- Btk (Bruton tyrosine kinase): implicated via orthology, IEA based on Btk (Rno)
- Cbl (Cbl proto-oncogene): implicated via orthology, IEA based on Cbl (Rno), Cblb (Rno)
- CCAP-R (Crustacean cardioactive peptide receptor): implicated via orthology, IEA based on Npsr1 (Rno)
- Ccn (Ccn): implicated via orthology, IEA based on Ccn1 (Rno)
- CG11089 (uncharacterized protein): implicated via orthology, IEA based on Atic (Rno)
- CG13950 (uncharacterized protein): marker via orthology, IEA based on Lgals3 (Rno)
- CG15117 (uncharacterized protein): marker via orthology, IEA based on Gusb (Rno)
- CG31121 (uncharacterized protein): marker via orthology, IEA based on Abcg2 (Rno)
- CG32683 (uncharacterized protein): marker via orthology, IEA based on Arrb2 (Rno)
- CG33177 (uncharacterized protein): marker via orthology, IEA based on Ptges (Rno)
- CG33178 (uncharacterized protein): marker via orthology, IEA based on Ptges (Rno)
- CG7497 (uncharacterized protein): marker via orthology, IEA based on Ptger2 (Rno), Ptger4 (Rno), Ptgir (Rno); IEA based on Ptger2 (Rno), Ptger4 (Rno) | implicated via orthology, IEA based on Ptger4 (Rno)
- CG8197 (uncharacterized protein): implicated via orthology, IEA based on NLRP1 (Hsa)
- CG9095 (uncharacterized protein): implicated via orthology, IEA based on CD46 (Hsa)
- Cht10 (Chitinase 10): marker via orthology, IEA based on Chit1 (Rno)
- Cht11 (Chitinase 11): marker via orthology, IEA based on Chit1 (Rno)
- Cht4 (Chitinase 4): marker via orthology, IEA based on Chit1 (Rno)
- Cht8 (Chitinase 8): marker via orthology, IEA based on Chit1 (Rno)
- ci (cubitus interruptus): marker via orthology, IEA based on Gli1 (Rno)
- Coprox (Coproporphyrinogen oxidase): marker via orthology, IEA based on Cpox (Rno)
- Csk (C-terminal Src kinase): implicated via orthology, IEA based on Csk (Rno)
- CtsB (Cathepsin B): marker via orthology, IEA based on Ctsb (Rno)
- Dh44-R1 (Diuretic hormone 44 receptor 1): implicated via orthology, IEA based on Crhr1 (Rno)
- Dh44-R2 (Diuretic hormone 44 receptor 2): implicated via orthology, IEA based on Crhr1 (Rno)
- Dhod (Dihydroorotate dehydrogenase): implicated via orthology, IEA based on Dhodh (Rno)
- Dop1R1 (Dopamine 1-like receptor 1): implicated via orthology, IEA based on Drd1 (Rno)
- Dop2R (Dopamine 2-like receptor): implicated via orthology, IEA based on Drd2 (Rno)
- Dsp1 (Dorsal switch protein 1): marker via orthology, IEA based on Hmgb1 (Rno)
- FoxP (Forkhead box P): marker via orthology, IEA based on Foxp3 (Rno)
- Gprk1 (G protein-coupled receptor kinase 1): marker via orthology, IEA based on Grk2 (Rno)
- hh (hedgehog): marker via orthology, IEA based on Shh (Rno)
- hop (hopscotch): marker via orthology, IEA based on Jak3 (Rno) | implicated via orthology, IEA based on Jak1 (Rno), Jak2 (Rno), Jak3 (Rno)
- Hsp60A (Heat shock protein 60A): implicated via orthology, IEA based on Hspd1 (Rno)
- Hsp60B (Heat shock protein 60B): implicated via orthology, IEA based on Hspd1 (Rno)
- Hsp60C (Heat shock protein 60C): implicated via orthology, IEA based on Hspd1 (Rno)
- Hsp60D (Heat shock protein 60D): implicated via orthology, IEA based on Hspd1 (Rno)
- Idgf1 (Imaginal disc growth factor 1): marker via orthology, IEA based on Chit1 (Rno)
- if (inflated): implicated via orthology, IEA based on Itga4 (Rno)
- IKKbeta (I-kappaB kinase beta): implicated via orthology, IEA based on Ikbkb (Rno)
- kay (kayak): marker via orthology, IEA based on Fos (Rno)
- key (kenny): implicated via orthology, IEA based on Ikbkg (Rno)
- krz (kurtz): marker via orthology, IEA based on Arrb1 (Rno), Arrb2 (Rno)
- Kul (Kuzbanian-like): marker via orthology, IEA based on Adam10 (Rno)
- kuz (kuzbanian): marker via orthology, IEA based on Adam10 (Rno)
- Kyat (Kynurenine aminotransferase): implicated via orthology, IEA based on Kyat1 (Rno)
- Mcr (Macroglobulin complement-related): marker via orthology, IEA based on A2m (Rno)
- Mgstl (Microsomal glutathione S-transferase-like): marker via orthology, IEA based on Ptges (Rno)
- mTor (mechanistic Target of rapamycin): marker via orthology, IEA based on Mtor (Rno)
- mys (myospheroid): implicated via orthology, IEA based on Itgb2 (Rno), Itgb3 (Rno)
- nau (nautilus): marker via orthology, IEA based on Myod1 (Rno) | implicated via orthology, IEA based on Myog (Rno)
- Nmdar1 (NMDA receptor 1): marker via orthology, IEA based on Grin1 (Rno)
- Nos (Nitric oxide synthase): implicated via orthology, IEA based on Nos2 (Rno) | marker via orthology, IEA based on Nos3 (Rno)
- oxt (peptide O-xylosyltransferase): marker via orthology, IEA based on Xylt1 (Rno)
- p23 (p23): marker via orthology, IEA based on Ptges3 (Rno)
- Pal1 (Peptidyl-alpha-hydroxyglycine-alpha-amidating lyase 1): implicated via orthology, IEA based on Pam (Rno)
- Pal2 (Peptidyl-alpha-hydroxyglycine-alpha-amidating lyase 2): implicated via orthology, IEA based on Pam (Rno)
- Parp1 (Poly-(ADP-ribose) polymerase 1): implicated via orthology, IEA based on PARP1 (Hsa)
- Pgi (Phosphoglucose isomerase): implicated via orthology, IEA based on GPI (Hsa)
- Prosbeta1 (Proteasome beta1 subunit): implicated via orthology, IEA based on PSMB9 (Hsa)
- ptc (patched): marker via orthology, IEA based on Ptch1 (Rno)
- pyd (polychaetoid): marker via orthology, IEA based on Tjp1 (Rno)
- Ras85D (Ras oncogene at 85D): marker via orthology, IEA based on Nras (Rno)
- ry (rosy): marker via orthology, IEA based on Xdh (Rno)
- Sb (Stubble): implicated via orthology, IEA based on Klkb1 (Rno)
- sima (similar): implicated via orthology, IEA based on Hif1a (Rno)
- smo (smoothened): marker via orthology, IEA based on Smo (Rno)
- Smox (Smad on X): marker via orthology, IEA based on Smad3 (Rno)
- Spn88Ea (Serpin 88Ea): marker via orthology, IEA based on Serpinc1 (Rno)
- Spn88Eb (Serpin 88Eb): marker via orthology, IEA based on Serpinc1 (Rno)
- ss (spineless): implicated via orthology, IEA based on Ahr (Rno)
- Stat92E (Signal-transducer and activator of transcription protein at 92E): implicated via orthology, IEA based on Stat1 (Rno), Stat3 (Rno)
- Tace (tace): marker via orthology, IEA based on Adam17 (Rno)
- Tehao (tehao): marker via orthology, IEA based on Tlr2 (Rno), Tlr4 (Rno) | implicated via orthology, IEA based on TLR4 (Hsa)
- Tie (Tie-like receptor tyrosine kinase): implicated via orthology, IEA based on Flt3 (Rno)
- Timp (Tissue inhibitor of metalloproteases): implicated via orthology, IEA based on Timp4 (Rno)
- Tl (Toll): implicated via orthology, IEA based on TLR4 (Hsa) | marker via orthology, IEA based on Tlr2 (Rno), Tlr4 (Rno)
- Toll-9 (Toll-9): marker via orthology, IEA based on Tlr2 (Rno)
- Tollo (tollo): marker via orthology, IEA based on Tlr4 (Rno)

Further genes annotated to more specific terms (178):
Idgf6, Idgf4, Snmp2, GstT4, nAChRalpha7, DNaseII, GstT2, Ance-4, Spn42Dd, Spn43Aa, Muc12Ea, pll, eEF1alpha1, tfc, spok, iav, CG17751, alphaCOP, Ance-3, Cht9, smal, tkv, Kdm5, CG9010, Spn31A,
nAChRalpha5, nec, CG7546, Pi3K21B, Uro, GstT3, CG14866, Prps, Spn28Da, Idgf5, CG46385, sip3, AnxB9, Meltrin, Ser, htl, Idgf3, C901, dve, Octbeta2R, twi, sona, Atg6, Mvl, Cht7,
sr, CG7084, CG17752, Gapdh1, Spn75F, fw, CG6938, Cyp312a1, Spn28F, nAChRalpha6, Ets65A, Sod2, CAH1, stl, CG4461, InR, lectin-24A, AstC-R2, knk, glo, Ho, MFS9, Hsp83, foxo, Sema2a,
CG13133, Tis11, gbb, Khc, babo, pan, eg, scw, Lpt, Hml, CG9701, CG1946, Act87E, Spn55B, Idgf2, eEF1alpha2, Hsp110, Spn53F, Hsc70-5, qua, Atf6, CG8891, Cyp4ae1, Prestin, Mlc-c,
lectin-46Cb, Actbeta, cact, MBD-like, Gapdh2, dpp, CG4630, Gcn5, Pvf1, rl, Hsc70-4, l(2)efl, CG7560, Mlc1, daw, Balat, CG34355, Snmp1, mt:ND1, Gel, trr, Hrb87F, Ance-2, arr, Ance-5,
PEK, Spn27A, Gprk2, Mmp2, Decay, Hsc70-3, spo, Spn28Dc, Fas2, Hr3, Hrb98DE, Hsc70-1, Ire1, ATP7, Ts, Pvr, Smr, Dcp-1, nan, Hr96, Spn47C, emc, Drice, TrpA1, eco,
NFAT, zfh1, Ddr, Tab2, SLC22A, GstT1, Muc11A, Octbeta1R, CG7458, RpS6, Spn28Db, Spn28B, CG5886, btl, AdamTS-A, Spn38F, Delta, arm, Atg1, slbo, E2f1, CAH3, Octbeta3R, Orct, ema,
Cyp4ad1, Shark, CG8507

Disease: arthritis
A bone inflammation disease that involves a response to irritation or injury, characterized by joint pain, swelling, stiffness located in joint.
Identifier: DOID:848
Synonyms: arthritides; inflammatory disorder of joint; polyarthritis
Parent terms: is a bone inflammation disease; is a arthropathy
Child terms with annotated genes: autoimmune interstitial lung, joint, and kidney disease (1); gout (7); rheumatic fever (18); ankylosing spondylitis (19); rheumatoid arthritis (96); septic arthritis (3); osteoarthritis (93); psoriatic arthritis (3)
